Dendritic cell, Undefined, Acute Monocytic Leukemia
Homo sapiens, CellMarker 2.0

Cell Ontology: CL:0000451
Papers: Influence of organophosphate poisoning on human dendritic cells. Chemico-biological interactions 2013 (PMID 23994500)
Tissue: Undefined
Condition: Acute Monocytic Leukemia

Marker genes (3):
- CD209 (CD209 molecule): experiment (PMID 23994500)
- CD83 (CD83 molecule): experiment (PMID 23994500)
- ITGAX (integrin subunit alpha X): experiment (PMID 23994500)
